GO term: cytoplasmic actin-based contraction involved in cell motility
Species: Rattus norvegicus
Database: Gene Ontology annotations
Description: The actin filament-based movement by which cytoplasmic actin filaments slide past one another resulting in a contraction that propels the cell from one place to another.
Identifier: GO:0060327
Parent terms: is a actin-mediated cell contraction; part of cell motility
Child terms with annotated genes: substrate-dependent cell migration, cell contraction (1)
Aspect: biological process
Evidence codes: IDA direct assay; ISO sequence orthology

Genes annotated directly (5):
- Actc1 (actin, alpha, cardiac muscle 1): acts upstream of or within, ISO
- Myh9 (myosin, heavy chain 9): acts upstream of or within, ISO
- Vil1 (villin 1): involved in, ISO
- Shtn1 (shootin 1): involved in, IDA PMID:23453953
- Limch1 (LIM and calponin homology domains 1): involved in, ISO

Further genes annotated to more specific terms (1):
Abcc9
